# RP11-541N10.3

Organism: Homo sapiens
Source: miEAA, NPInter mature

microRNAs (10):
- hsa-miR-23a-3p
- hsa-miR-23c
- hsa-miR-23b-3p
- hsa-miR-34c-5p
- hsa-miR-214-5p
- hsa-miR-106a-3p
- hsa-miR-130a-3p
- hsa-miR-486-3p
- hsa-miR-27b-3p
- hsa-miR-34a-3p
